Organism: Homo sapiens
Source: Comparative Toxicogenomics Database

Marker or mechanism genes (6):
- FOXP2 (forkhead box P2): PMID 17033973
- H19-ICR: OMIM 180860
- GH2 (growth hormone 2): PMID 14642004
- IGF2 (insulin like growth factor 2): PMID 19066168
- CSH1 (chorionic somatomammotropin hormone 1): PMID 14642004
- H19 (H19 imprinted maternally expressed transcript): PMID 19066168

Disease: Silver-Russell Syndrome
Identifier: MESH:D056730
